diacylglycerol cholinephosphotransferase activity
Schizosaccharomyces pombe, Gene Ontology annotations

Catalysis of the reaction: CDP-choline + 1,2-diacylglycerol = CMP + a phosphatidylcholine.

Identifier: GO:0004142
Parent terms: is a CDP-alcohol phosphatidyltransferase activity
Aspect: molecular function
Evidence codes: ISO sequence orthology

Genes annotated directly (1):
- ept1 (CDP-alcohol phosphatidyltransferase class-I family protein): enables, ISO
